# methylmalonic acidemia and homocysteinemia cblX type

Organism: Danio rerio
Source: Alliance of Genome Resources disease annotations
Evidence codes: IEA electronic annotation

A methylmalonic acidemia characterized by onset in infancy of severely delayed psychomotor development, failure to thrive, intellectual disability, and intractable epilepsy that has material basis in hemizygous or homozygous mutation in the HCFC1 gene on chromosome Xq28.

Associated genes (2):
- hcfc1a (host cell factor C1a): implicated via orthology, IEA based on HCFC1 (Hsa), Hcfc1 (Mmu)
- hcfc1b (host cell factor C1b): implicated via orthology, IEA based on HCFC1 (Hsa), Hcfc1 (Mmu)

Identifier: DOID:0111814
Synonyms: combined defect in adenosylcobalamin and methylcobalamin synthesis, type cblX; HCFC1-RELATED CONDITION; MAXCX; METHYLMALONIC ACIDEMIA WITH HOMOCYSTINURIA, TYPE CBLX; methylmalonic aciduria with homocystinuria, type cblX; MRX3
Parent terms: is a X-linked recessive disease; is a Methylmalonic Aciduria and Homocystinuria; is a X-Linked Intellectual Developmental Disorders
